Organism: Homo sapiens
Source: Harmonizome dataset DGIdb Drug Targets 2026
Set type: drug
Association: protein-drug associations by data aggregation and curation
Measurement: association by data aggregation

Genes (52):
- CA4 (carbonic anhydrase 4)
- AQP4 (aquaporin 4)
- GRIK1 (glutamate ionotropic receptor kainate type subunit 1)
- CA12 (carbonic anhydrase 12)
- GRIK3 (glutamate ionotropic receptor kainate type subunit 3)
- UGT1A6 (UDP glucuronosyltransferase family 1 member A6)
- UGT1A5 (UDP glucuronosyltransferase family 1 member A5)
- UGT1A8 (UDP glucuronosyltransferase family 1 member A8)
- UGT1A3 (UDP glucuronosyltransferase family 1 member A3)
- GRIK5 (glutamate ionotropic receptor kainate type subunit 5)
- UGT1A7 (UDP glucuronosyltransferase family 1 member A7)
- UGT1A10 (UDP glucuronosyltransferase family 1 member A10)
- CA2 (carbonic anhydrase 2)
- UGT1A4 (UDP glucuronosyltransferase family 1 member A4)
- UGT1A9 (UDP glucuronosyltransferase family 1 member A9)
- GRIK4 (glutamate ionotropic receptor kainate type subunit 4)
- CA7 (carbonic anhydrase 7)
- UGT1A1 (UDP glucuronosyltransferase family 1 member A1)
- GRIK2 (glutamate ionotropic receptor kainate type subunit 2)
- SCN2A (sodium voltage-gated channel alpha subunit 2)
- SCN1A (sodium voltage-gated channel alpha subunit 1)
- INSR (insulin receptor)
- CA1 (carbonic anhydrase 1)
- GRIA4 (glutamate ionotropic receptor AMPA type subunit 4)
- GRIA3 (glutamate ionotropic receptor AMPA type subunit 3)
- GABRA1 (gamma-aminobutyric acid type A receptor subunit alpha1)
- GRIA1 (glutamate ionotropic receptor AMPA type subunit 1)
- GRIA2 (glutamate ionotropic receptor AMPA type subunit 2)
- SCN7A (sodium voltage-gated channel alpha subunit 7)
- SCN11A (sodium voltage-gated channel alpha subunit 11)
- SCN3A (sodium voltage-gated channel alpha subunit 3)
- SCN4A (sodium voltage-gated channel alpha subunit 4)
- SCN8A (sodium voltage-gated channel alpha subunit 8)
- GABRQ (gamma-aminobutyric acid type A receptor subunit theta)
- GABRG1 (gamma-aminobutyric acid type A receptor subunit gamma1)
- GABRE (gamma-aminobutyric acid type A receptor subunit epsilon)
- GABRD (gamma-aminobutyric acid type A receptor subunit delta)
- GABRB3 (gamma-aminobutyric acid type A receptor subunit beta3)
- GABRB1 (gamma-aminobutyric acid type A receptor subunit beta1)
- GABRG2 (gamma-aminobutyric acid type A receptor subunit gamma2)
- GABRP (gamma-aminobutyric acid type A receptor subunit pi)
- GABRB2 (gamma-aminobutyric acid type A receptor subunit beta2)
- SCN10A (sodium voltage-gated channel alpha subunit 10)
- GABRG3 (gamma-aminobutyric acid type A receptor subunit gamma3)
- SCN9A (sodium voltage-gated channel alpha subunit 9)
- GABRA4 (gamma-aminobutyric acid type A receptor subunit alpha4)
- ABCB1 (ATP binding cassette subfamily B member 1)
- SCN5A (sodium voltage-gated channel alpha subunit 5)
- GABRA6 (gamma-aminobutyric acid type A receptor subunit alpha6)
- GABRA3 (gamma-aminobutyric acid type A receptor subunit alpha3)
- GABRA5 (gamma-aminobutyric acid type A receptor subunit alpha5)
- GABRA2 (gamma-aminobutyric acid type A receptor subunit alpha2)

Gene set: TOPIRAMATE
A hexose derivative that is 2,3:4,5-di-O-isopropylidene-beta-D-fructopyranose in which the hydroxy group has been converted to the corresponding sulfamate ester. It blocks voltage-dependent sodium channels and is used as an antiepileptic and for the prevention of migraine. (Chemical Entities of Biological Interest Ontology, CHEBI_63631)
Link: https://dgidb.org/results?searchType=drug&searchTerms=TOPIRAMATE
